Pathway: Ammonia Recycling
Species: Rattus norvegicus
Database: PathWhiz, Enrichment Map gene sets
Identifier: PW000009
Note: members projected from human orthologs

Genes (10):
Asns, Cps1, Glud1, Aqp8, Dld, Gls2, Amt, Sds, Asrgl1, Hal
